iron import into the mitochondrion
Drosophila melanogaster, Gene Ontology annotations

The process in which iron is transported from the cytosol into the mitochondrial matrix.

Identifier: GO:0048250
Synonyms: mitochondrial iron cation transmembrane transport; mitochondrial iron transport
Parent terms: is a iron ion transmembrane transport
Aspect: biological process
Evidence codes: IBA biological aspect of ancestor; IDA direct assay

Genes annotated directly (1):
- mfrn (mitoferrin): involved in, IDA PMID:19453295; IBA
